# positive regulation of plasma cell differentiation

Organism: Rattus norvegicus
Source: Gene Ontology annotations
Aspect: biological process
Evidence codes: IEA electronic annotation; ISO sequence orthology; ISS sequence or structural similarity

Any process that activates or increases the frequency, rate or extent of plasma cell differentiation.

Genes annotated directly (4):
- Ddrgk1 (DDRGK domain containing 1): involved in, IEA; ISO
- Il10 (interleukin 10): acts upstream of, ISO
- Il2 (interleukin 2): acts upstream of, ISO
- Xbp1 (X-box binding protein 1): involved in, ISS; ISO

Identifier: GO:1900100
Synonyms: up regulation of plasma cell differentiation; up-regulation of plasma cell differentiation; upregulation of plasma cell differentiation
Parent terms: is a positive regulation of immune effector process; is a positive regulation of B cell differentiation; is a positive regulation of immune response; is a regulation of plasma cell differentiation
Regulates: positively regulates plasma cell differentiation
